Organism: Homo sapiens
Source: miEAA, miRPathDB GO Biological process mature

microRNAs (1):
hsa-miR-3920

microRNA set: glutamine transport
